Pathway: 2-aminoadipic 2-oxoadipic aciduria pathway
Species: Rattus norvegicus
Database: Rat Genome Database Pathway Ontology annotations
Description: An inherited condition resulting from alterations in lysine metabolism. Mutations in the DHTKD1 gene, encoding an enzyme involved in the lysine degradation pathway, have been associated with the condition.
Identifier: PW:0002204
Synonyms: 2-aminoadipic 2-oxoadipic aciduria disease pathway
Parent terms: is a inborn error of amino acid metabolism pathway
Evidence codes: ISO sequence orthology

Genes annotated directly: ISO from SMPDB (13):
- Aadat (aminoadipate aminotransferase)
- Aass (aminoadipate-semialdehyde synthase)
- Acat1 (acetyl-CoA acetyltransferase 1)
- Aldh7a1 (aldehyde dehydrogenase 7 family, member A1)
- Dhtkd1 (dehydrogenase E1 and transketolase domain containing 1)
- Dld (dihydrolipoamide dehydrogenase)
- Dlst (dihydrolipoamide S-succinyltransferase)
- Echs1 (enoyl-CoA hydratase, short chain 1)
- Gcdh (glutaryl-CoA dehydrogenase)
- Hadh (hydroxyacyl-CoA dehydrogenase)
- Pipox (pipecolic acid and sarcosine oxidase)
- Slc25a2 (solute carrier family 25 member 2)
- Slc7a2 (solute carrier family 7 member 2)
